HS 852.T
Homo sapiens, Harmonizome dataset Klijn et al., Nat. Biotechnol., 2015 Cell Line Gene Expression Profiles

Set type: cell line
Association: gene-cell line associations by differential expression of gene across cell lines
Measurement: gene expression by RNA-seq

High expression (1317):
CTBP1-DT, IGIP, CBX3, SNORD15B, SNORD15A, THAP12, PELO, POLR1F, UVRAG, MOCS2, MT-TY, MT-TW, MT-TQ, MT-TN, MT-TI, MT-TC, NDUFS4, CCDC81, PP2D1, RPS27L, MT-TS1, CTBP1, NELFA, MT-TL1, TMEM135,
MTND2P28, TTC33, CTBP1-AS, VAMP4, SNX10, NOP14-AS1, WDR70, FNIP1, RIMOC1, RAB5A, NIM1K, KLHDC1, MT-TR, MT-TK, TCEAL8, SLBP, DGAT2, CCDC90B, MT-TH, PIN4P1, LOC100506127, ATE1OSP, KRABD4, TACC3, MT-TE,
MIER3, LTO1, RRM2B, TMEM129, DISC1, MT-TG, MIR4461, EMSY, MT-TA, MOSPD2, C5orf34, C5orf22, MT-TM, SNHG16, ZNF280D, MT-TD, ADD1, FBXO4, SERPINH1, HIBADH, ZMAT3, RAB13, HLA-DMA, TPCN2, TFAP2A,
ARL4A, TSNAX-DISC1, HTT, LAMP2, SEC61G, PRKAA1, HPS5, RICTOR, STPG4, KLF9, KAT2B, MBNL2, SNORA59A, ASPNAT, MT-TT, PRCP, MAEA, LACTB, SPATA7, KHDRBS3, MT-ND4L, EXOC3-AS1, SNX24, AAMDC, CAPN12,
MAGI2, SNORD14B, LOC257396, DEPP1, FAM53A, ATP6AP2, SNORD14A, RFTN2, SPRY2, RPS3, GPBP1, MIR943, PLA2G4C, OLFML2A, GULP1, YAE1, MOSMO, SMIM13, DYNLT3, IER3IP1, TMEM67, TAX1BP1, PMCH, SC5D, LBX2-AS1,
EXOC6, LOC728715, CSRP2, MT-TV, FKBP7, AHRR, UBLCP1, ANKRD28, CABLES1, TMEM106B, SEC22A, NDUFC2-KCTD14, F8, CADM4, MIA-RAB4B, GDPD5, NDUFC2, HLA-J, BRIX1, INTS4, RPL37, VMA21, HDAC9, UGGT2, FZD4,
MT-TP, PIN4, IMMP2L, B3GLCT, CDK13, CLK4, PGM2, RASAL2-AS1, ALG8, CRIPAK, POLK, ARB2A, LOC727896, UVSSA, CIBAR1, PAIP1, TRIM32, TMEM50B, SELENOK, TMEM267, TCEAL9, RASGRF1, ZNF12, TOMM7, SIPA1L2,
MPLKIP, PRG4, ZBTB14, RANBP17, LOC100287896, ZCCHC9, LOC100505991, FANCB, SNORD50A, TCEAL1, RIPK1, RCAN1, RHOBTB3, SNRPB2, VPS13D, SVIP, NR1D2, LETM1, ZNF449, FAM120C, GORAB, DYRK4, KATNBL1P6, GOLPH3, ZFAND5,
ACBD6, SPRED1, EIF3F, CALM2, SREK1IP1, DPH6-DT, NSD2, ATP5F1EP2, CLNS1A, LOC100506282, LANCL2, SPDYA, RBMX2, ZSCAN26, ZNF333, RCOR3, ABL2, DPYD, SNX13, HELQ, HHEX, CCNT2, ANKRD42, FCMR, SCARNA9,
ACER3, RAP2A, DORIP1, MID1, FAM114A1, C10orf88, GUSBP1, MDP1, UBE2T, TAF9B, SNORD73A, RGS2, DNAH11, IFITM10, LOC646903, MRPL21, GINS4, LINC00310, PTEN, PLEKHB1, ZCCHC24, HTRA2, PRPF39, SNORD36C, TPP1,
BRD9, PIGK, CERT1, CARD6, LOC338667, SNORA72, SNORD50B, ARSK, RYBP, LPCAT2, CTHRC1, LOC648987, CIRSR, COMMD1, ZNF622, LARGE1, CNN3, MT-ND6, ZNF548, BTG3, BORCS7, F2R, CCT6B, ARAP2, ZFR2,
GBP2, KATNAL1, IER5, BFSP1, TMEM14C, CAMK2D, GPR39, RAD1, CREB1, NKAP, SNORA3B, GLUD2, H2AJ, CD59, SNORA53, NT5DC3, WEE1, UBE2D1, SUGCT, IGHMBP2, RALA, STARD13, SLC9A3-OT1, TMEM65, NECTIN3,
CBR3-AS1, CCDC73, SNORD47, ETAA1, GADD45B, RAI14, ZCWPW2, NNT, MPV17, LOC283335, CTNNAL1, SERTAD2, MCTS1, CRTAP, PDP1, RAB30-DT, NKX3-1, HEXB, PHLDA3, EGFL8, NIBAN1, FLOT1, RPS27, DNAJC21, EID1,
SMIM29, MIR3198-2, RRAGB, SNORA25, SEPTIN7P2, SNORD81, KLHL35, SATL1, SOCS3, KRCC1, TRIM4, SLC38A6, LIMCH1, PTBP2, ZNF230, AIDA, TBC1D15, ETV1, LOC642236, PIAS2, GPR146, MIR3682, LOC283588, KIFAP3, ACOT9,
HYCC1, LYRM4, IGBP1, GRK4, NENF, LYPD1, CDKN1A, DESI2, SLC23A2, LAMTOR3, RAC1, TVP23A, RAB11FIP2, FAM76A, TSC22D2, KMO, SNORD58A, MYLK4, ZNF222, SNORD80, AQP11, FBXO8, PIGA, PPP1R3F, CYBRD1,
CDK1, MYLIP, ANKS1B, EIF1B, CYP2U1, ZNF155, PCF11, AMMECR1, COLEC11, ZNF25, SYCP3, MTRNR2L1, YIPF6, RNF130, SNORD1C, SS18, TMEM33, AGGF1, KCTD18, PAK1, ZNF225, ZNF92, ZC3H6, TMBIM4, TRIM2,
KATNAL2, ITGB8, DUSP19, FAM228B, GNG10, CD74, LOC646719, OPN3, PCDHGA12, WDR19, TCEAL3, PTS, TXK, C18ORF21, LOC100132215, ITGA2, FOXN3-AS1, CRBN, CRYZL1, ZNF358, SYTL2, NDUFAF3, PPP1R12B, ACTR10, DENND6A,
PCDHGA3, SOCS5, MFSD12, SLC27A1, HYKK, FAM167B, FAM220A, LOC100506014, CCND1, PTTG1, PCDHGA1, RMC1, SEC24B-AS1, STXBP3, PCDHGC4, COMMD6, KLRA1P, GSPT2, SNORA4, PCDHGA2, PCDHGC5, WDR38, PCDHGA5, PCDHGA8, LOXL3,
KCTD21, CNEP1R1, MPZ, SNORD83B, PCDHGB3, PMP22, CDK2AP1, DUSP10, PCDHGB6, PCDHGA4, EIF2AK4, SRGAP2, BACE2, ZSCAN21, CNTF, PCDHGA6, NRM, KDSR, ZSWIM6, KLHL5, TBCEL, TCEAL4, PRAF2, ADM, NR4A2,
FBXO11, PCDHGA9, PCDHGA10, PHACTR1, DDX59, HSPA2, ZFAND2A, RSF1, VWA5A, PCDHGB4, PARVA, PCDHGB1, KIAA0825, MITD1, TMEM81, LOC643387, PCDHGA7, FRMD5, ADAMTS4, C18orf54, MAN1B1-DT, MDM2, MARCHF2, GGH, SYNC,
CCDC127, USPL1, C1orf198, CTBS, USP50, COXFA4, SNX30, PCDHGB2, VEGFB, PARD3B, NADK2, C9orf85, MTMR9LP, RUNDC3B, HLA-DMB, HLA-H, WEE2-AS1, CLK1, SRSF8, GXYLT2, MBIP, TRNT1, PCDHGB7, ANKRD10, INE2,
GRIP2, GOLGA7, TOMM20L, KANSL1L, MIR4647, MT-ATP8, LPGAT1, TEX30, SSPN, TNFRSF19, KCNQ1OT1, PCDHGB5, PRPS2, STX6, AMZ2P1, SMAD5, SNORA70, ECM1, PCDHGA11, USP46-DT, RAB2A, GNRH1, SNRNP27, PPP6C, ZKSCAN4,
SHC4, MIR4709, MALAT1, MCC, NFYB, IFI16, ARL2, SRP9, KREMEN1, CREBL2, LDLRAD4, SNORD52, ZBTB35, CCDC50, PRNP, SPATA13, COPZ2, DAB2, POLR3GL, RO60, SENP7, CMC4, TGDS, AKT3, ZNF441,
ZNF22, RENBP, FARS2, RNF141, LIPT1, C2orf76, NCK2, CTSF, MRPL42P5, HMG20B, DDIAS, THOC7, FIGNL1, CCDC175, PTAR1, CCNL1, TIPRL, SMIM7, MTRNR2L2, SLC9A6, TSEN15, THAP10, LMBRD1, YPEL5, SH3BGRL,
EMC4, PLPP2, SF3B6, LANCL1, SYNGR1, SYNM, VOPP1, ATOH8, SLC30A5, VMP1, EEF1AKMT3, SRP14, TRAPPC2, MICALL2, C1GALT1, ANKH, SHROOM2, PTPN12, SNORD58C, RASSF8, PDCD6, SMS, LOC100129034, HDHD2, ST6GALNAC2,
FHIP2A, NEDD1, SPHAR, LIN7C, MT-CO1, LYPLAL1, PCDHB9, RBMS1, PRXL2C, CATSPERH, EXOC3, ST13, KCTD6, SECISBP2L, LOC100379224, UPRT, DSTN, SPAG8, LOC100508408, PARPBP, SLC25A6, NDUFB3, HMGN5, ERBIN, ANXA5,
SNORA27, NT5C1B-RDH14, RFC1, BBS12, TBC1D7, ARSB, LOC401068, USP47, HHAT, MMGT1, IGFBP7, CIART, LRRC70, SNORD102, ARID5B, SPTSSA, DISP1, TMPRSS5, RPL12, LOC100506459, NQO2, IFTAP, SCRN3, ZNF554, ANTXR1,
GPR3, MAP4K5, ELP2, ZNF224, TUBB2A, LINC00673, PDIA3P1, UQCRBP1, KRTCAP2, ARRDC3, OSBPL10, LOC644936, LOC646999, ARPC5, VEZF1, SNRPE, TRAF1, SNORD1A, CKMT2-AS1, SEC11A, EIF4A2, SNORD38A, MTIF3, HMGB1, OCRL,
DLX1, SNORA24, FZD1, ZCCHC17, DNAJC24, STON1, CLMN, ZNF189, MOSPD1, SCARNA22, ATF3, MORN2, GPR75-ASB3, PDZD11, CENPQ, ABCB7, NFE2L2, DNAJC25-GNG10, TMEM263, ABCB9, SSR4P1, MTMR6, FMO4, ASB3, LOC100128653,
HPRT1, CHST14, ANGEL2, SEM1, DCAF10, HLA-F, GTF2H5, MEF2A, ZNF14, SLC35B3, NTPCR, DAD1, MANF, SNORD97, FBXO7, CLVS1, TBC1D1, ATG12, SEMA3C, SNORA8, NDUFB4, SUMO1, RETREG1, EXOSC9, SNORA41,
RCN1, KIF17, SLC1A4, AKAP7, PLAG1, CDC34, RPL32, NOTCH2NLA, LOC728024, C5orf15, TRIM22, SYF2, EXOC8, RHOQ, BIRC2, AP3M2, HLA-F-AS1, KLHL20, NOP14, ZSCAN16-AS1, LYST, TIGD4, CASC2, CMTM6, FAM149B1,
EPS8, LRRFIP2, LOC100506354, LEPROT, MIMS2, TACR2, THAP5, LOC100652758, CD109, TMEM230, S100A13, CRELD2, ELP4, ADSS1, OSTC, YTHDF3, GAS5-AS1, BIVM, SCOC, GTF2H1, MT-TF, CRIPT, RPS13, PXYLP1, BCL2L13,
JUN, EPM2AIP1, JAM3, STX12, PRSS12, IRS2, TMEM179B, FGD4, PCDHGC3, RCN2, FLJ37201, LINC00667, RBAK, XRRA1, HPF1, FAM174A, GAD1, TRIP13, PCOLCE, TSN, ATP6V1E1, SNORD69, BEST1, NES, ARL14EP,
ZCRB1, INAFM2, PCDH12, ATG2B, COMMD10, TTC3P1, C6orf62, TRIM69, SLC35B1, WWTR1, HNRNPH2, METTL14, CMPK1, NIPAL3, DENND5A, KATNBL1, SNX7, ACOT13, PPP1CC, SNRNP35, SLC26A2, HIF1A-AS2, RTL8A, POMP, DNAPTP3,
CWC15, ZNF672, IKBIP, S100A4, GPR137B, TXNL1, LOC145783, ADIPOR1, UBE2A, ZBTB6, C1S, RIT1, SNORD87, ASTE1, SNORD59B, ERP44, NME7, TAMALIN, UBQLN2, TOMM20, RPL23, ZC3H7A, MAFF, TSPAN31, TMEM86A,
PARP8, SPACA9, SNORD79, ARHGAP24, CAPN3, BMP6, TCAF2, RELL1, C7orf25, FBXO32, SNORA32, ODR4, PHF6, CCDC126, ZNF564, ARHGAP5-AS1, RDH14, CZIB, INPP5F, CNP, CDCA7L, PIGC, LOC100128416, SNORA63, MIR4742,
FAM204A, PET100, QKI, TMEM117, MRPL33, ITGA1, DCPS, TMCO1, GLT8D1, LHFPL2, LDLRAD2, INTS1, IL13RA1, BMF, CETN2, ZBTB18, ABHD13, AP1S2, OSER1-DT, GNG12, KIF18A, HSPBAP1, TMEM234, VAMP7, USP27X,
TMEM237, WSB2, KLHL7, MX2, RPGR, UBA3, BEX3, RPL29, HDAC8, MOK, ERO1B, PKD2, ZNF354B, PFN2, IDH1-AS1, VCPKMT, ZNF805, SFT2D3, MORF4L2, RPL36A-HNRNPH2, TEKTIP1, AEBP1, THUMPD2, GPAT3, TIPARP,
TSPYL2, RPA3, TALDO1, BLOC1S6, PPP1R12A, CEBPD, FAM199X, TMTC2, ELK4, POGLUT2, SSR4, FBXO3, CSTF2T, DLEU1, PSTK, ZNF20, SLC2A13, GJA9, CDC27, ETHE1, PPT2-EGFL8, BTBD3, RAB4A, RASAL2, NUSAP1,
CDKN3, LOC100289098, ACTA2, HABP4, PCNP, RBM3, DEGS1, EIF1, CYP27A1, MARCHF7, MCCD1, ANAPC10, NEK2, RANBP9, SDE2, EBF4, TMX3, BDNF, TNS3, LOC100506639, ARL6IP5, ARMCX3, SOS2, BBS10, LINC01465,
ALG6, CGRRF1, BIN3, EMC7, CARF, SNRK, C1orf56, TMEM68, NDUFA1, SNORD4A, MIR3654, KDELR2, TRIAP1, IFIT5, LOC341056, MTX2, ZBED8L, PGBD1, GPNMB, GUSB, TRPC1, TUBB2B, MAPRE2, DDTL, PIGM,
GEMIN8, SMAD2, PARP3, ARF4, B3GNT1, TAB3, CREBRF, C1R, IFITM3, FUNDC2, TMX4, SLC41A3, FAXDC2, DTL, DDT, DDB2, RTL8B, NEDD9, RTRAF, SLC25A3, ZNF136, ANKRD50, ATP6V1A, TRIB2, APOO,
CNPY2, MAP3K1, CENPA, MIR4426, UBL3, CENPU, RPL7A, KCNJ13, RPS8, ZBED5, NPHP1, RNU2-1, CETN3, NIPBL, MAP3K13, LOC100506674, RNU2-2, PELI2, ATP5MC2, HLA-E, TTC39C, TMEM218, CSF1, RC3H1, MTCP1,
RADX, CUTA, SEC61B, TRIM13, BLOC1S2, PSMB4, MTRNR2L8, CNIH4, AKAP6, EIF3M, CEP120, NSMCE3, FH, ANKRD10-IT1, SNRPF, TBCA, S1PR2, ETFB, CBR3, RRP15, CLUL1, RPL22, LYSMD3, CTSD, B4GALT6,
GABARAPL2, CDCP2, PER3, FGD5-AS1, CCT6A2P, CLDND1, AGPAT1, DNAJC1, ZNF625-ZNF20, WDR26, MAFK, C18orf32, ST3GAL4, RPL27A, LOC100506679, PIGX, MNAT1, ZNF2, USP27X-DT, GET1, IFT80, PIBF1, DPY19L3, CRYGS, PAK1IP1,
R3HCC1, GAB2, MRPS17, C15orf40, RGL1, SNORD38B, ZNF350, CAMTA1, PCID2, BATF2, COQ10B, PPT2, SKAP2, CHADL, SHISA4, POLI, LRP12, TIGAR, N4BP2L2, PRDX6, SPAG16, THUMPD3, RPL24, FAM229B, ZBED8,
SNORD36B, ZBTB33, ZNF684, CEBPZOS, SNX2, PXDC1, PCAT6, SH3PXD2A, RPL34, GLIPR1L1, PKD1L2, SFR1, BCL6, SMAD3, CCDC71L, SUB1, ZNF32, ZNF85, SLC19A2, FBXO22-AS1, RPL31, ZC3H12B, RBM26, LBX2, RPL10,
RAP1A, KIAA1614, RBM43, LOC648771, ETFRF1, ANKRD13C-DT, SAAL1, MZT1, EIF2S3, PTENP1, TKTL1, SLC15A3, NACA4P, SMAD4, RP9, HCFC2, AGPS, GPR156, PCOLCE-AS1, PGBD2, PARG, SYNE3, PIGY, SNX16, MIR671,
PLPP1, MT-CO2, APOLD1, CYTOR, PDZD7, SNORD78, NDFIP1, MELTF, HLA-A, ZNF575, CEP44, TNFSF13B, CA5B, CHMP2B, FTSJ1, GTF2B, HAT1, CCNG1, HOXC6, UBE2B, GAL3ST4, FZD2, PCDHB10, SLC12A4, ANKRD13C,
MT-ATP6, PPP1R11, FANCF, BRK1, TMEM170B, TMEM164, PIGF, DYNLT4, XPC, FAM43A, ABCA5, ARHGEF37, GNPTG, HINT1, SUCLG2, LOC493754, ZNF302, COX7C, AKIP1, RPS24, NOTCH4, KLF3, PFDN5, FAM76B, PAXBP1-AS1,
S100A1, APLF, RTL8C, TXNRD3, TMOD2, SUMO2, LOC100294145, GPR180, CLIC2, CDK17, RPL11, GLA, FHDC1, MON2, RIOK3, TSNAX, KIF11, UBALD2, COA5, ZNF658, SEC22B, EBLN2, CDC50A, COX17, RPP30,
HYLS1, SEMA3F-AS1, OLA1, SERPINF1, SKP1, HEXA, NPC2, B2M, SAR1B, FAM111A, SCARNA17, ABHD17B, ZNF407-AS1, NGFR, RPS19, ATP6V1D, CHM, PSMB8-AS1, FEZ2, IMMP1L, PLPP3, PGRMC2, APBB2, FKBP3, TEF,
EEF1G, FAM3C, LIN9, PEA15, RPL38, NMT2, CCN2, EMP1, MAP2K2, GCFC2, DELE1, NANP, CCSAP, LOC100506476, MBD2, LAPTM4A, ARL8B

Low expression (299):
LINC00471, ZNF169, ERN1, NUDT14, EIF4G1, UBAP2, GAK, MNT, RAD9B, COPS7B, LINC01347, LOC728323, SRCAP, CDK12, ZNF837, LOC100506248, FBXL19, PRPF8, GNAT2, MINK1, LOC100506562, DHX15, NEURL4, COX10, VPS53,
TASOR2, LOC100291105, DHX34, CLUH, POLR2A, CCDC17, FAAP24, TPTE2P5, SGSM2, LRRC37B, LOC652276, TLCD1, FBXL14, ZNF609, AJM1, DPP3, IMPDH1, SDHAP1, ANKMY1, U2AF2, PRMT7, ADGRF3, SRRM2-AS1, HSDL2-AS1, STAC3,
MIR4745, MARK2, SMG1P3, CARD9, CC2D1A, ZNF598, KCND1, MYBBP1A, LOC440600, LRRFIP1, SLX4, ELAC2, UCKL1-AS1, UBE2F-SCLY, ACIN1, LOC100129917, ZNF335, ING5, C10orf95, SRSF10, BPTF, NOXO1, SRRM2, CDC40, BCAT2,
PIAS4, SMG1P5, CDK3, LRSAM1, GRAMD2A, TAOK2, LTC4S, FLOT2, TBC1D14, DNM2, WDR97, FASTKD4, PMPCA, SETD1A, ACOX3, NFX1, YDJC, CNOT3, USP30-AS1, MIR937, TMEM120B, VCP, HDHD3, SNORD23, ATAD3C,
ADPGK-AS1, SNORA5A, HSF1, ZNF341, MED25, PROSER1, COASY, CCDC157, CYC1, DDX56, TRIM41, PROSER3, PRDM10-DT, AGO2, TRIP12, VPS9D1-AS1, EIF4E2, SELENOI, SCLY, CPSF1, DOK3, GMEB2, ARHGAP19-SLIT1, WDR24, SENP3,
SMPD2, MCRS1, PI4KAP2, MYO19, ESYT1, AVL9, FAM229A, NUCLEOLIN, ENTR1, MIR1281, SMYD4, ZNF8, DNAJA1, DQX1, MIR1181, ILKAP, SMG5, INO80E, MIR1227, ZNF497, LOC731605, KMT2D, ZNF710, MPZL1, SFXN1,
PPIEL, DLG1-AS1, MAP2K7, MLXIP, ARHGAP45, KAT2A, H2AC11, LOC124685, MNMIP1, KLF16, CLPB, GTF3C2-AS1, NHERF1, PCNT, ZC3H18, PRKD2, GRPEL1, D2HGDH, RABEP2, ZC3H13, RRN3P3, C21orf58, TMSB4X, QRSL1, FBXL13,
MDN1, TGM1, TOP6BL, SMG6, CLN8, PPP1R10, EDC4, TEN1-CDK3, ASB1, DHX38, C1QTNF12, PRR7, MIR4271, CTU1, GTF2I, RNF4, ACADS, TADA2B, TVP23C, PPP6R1, MCRIP2, ANAPC1, LCOR, POMK, NFATC2IP,
CASKIN1, CCDC137, DHX37, MROH8, PRDX2, POLR3E, BRI3BP, ZZEF1, CDRT4, CAMSAP1, AOC2, CDC37, TMCO6, BLTP2, TCF20, STIP1, UBE2O, KDM6B, DIS3L2, GCN1, PHACTR4, NR1H3, LATS1, DDX11, STAG3L2,
ANKRD23, GLS2, LOC100507306, EME2, GFOD2, POLRMT, RHOT2, NOTUM, GLOD4, GPT2, MTG2, CAPN15, SLC25A22, TMED1, SYMPK, LOC100287944, LOC100506276, FANCE, DIDO1, NCOR1, BTBD8, NECAB3, USP5, TSSK6, FAM193A,
ANKRD11, MICAL1, RASSF7, SYTL3, RBM38, HSPBP1, BMP8A, TRMT1, ZNF628, NBPF1, SMARCA5-AS1, NPIPB5, ZNRF2P1, SMCR8, PRRC2A, GIGYF2, TRIM66, TSC22D1-AS1, FBRSL1, MIR4658, ATG4B, TMEM11, GPR75, DGKE, EIPR1,
DIAPH1, CYB5D1, YJEFN3, ZDHHC12, CDC123, SLC38A1, ERFE, SLC25A15, AGO3, KLC3, SPNS2, UPF2, FXR2, H3C4, C8orf82, SIPA1L3, MKRN2OS, SLC7A5P2, OPRL1, SAP30L-AS1, MRPL38, LOC100129518, MAMDC4, LPAR2
